GO term: fatty acid elongase activity
Species: Arabidopsis thaliana
Database: Gene Ontology annotations
Description: Catalysis of the reaction: a very-long-chain acyl-CoA + H+ + malonyl-CoA = a very-long-chain 3-oxoacyl-CoA + CO2 + CoA. This reaction is the first (condensation) step of the four-step fatty acid elongation cycle in the endoplasmic reticulum that extends fatty acids of C-16 or longer with an additional 2-C unit.
Identifier: GO:0009922
Synonyms: elongation of very long chain fatty acids activity; ELOVL; very-long-chain 3-ketoacyl-CoA synthase; very-long-chain 3-oxoacyl-CoA synthase; very-long-chain beta-ketoacyl-CoA synthase
Parent terms: is a acyltransferase activity, transferring groups other than amino-acyl groups
Aspect: molecular function
Evidence codes: EXP inferred from experiment; IBA biological aspect of ancestor; IDA direct assay; IEA electronic annotation; IMP mutant phenotype

Genes annotated directly (8):
- CER10 (3-oxo-5-alpha-steroid 4-dehydrogenase family protein): enables, IMP PMID:15829606
- HOS3-1 (GNS1/SUR4 membrane protein family): enables, IDA PMID:19529829; IEA; IBA
- KCS1 (3-ketoacyl-CoA synthase 1): enables, IDA PMID:10074711; IEA; IBA
- KCS18 (3-ketoacyl-CoA synthase 18): enables, IDA PMID:11341960; EXP PMID:12135493; IEA; IBA
- KCS2 (3-ketoacyl-CoA synthase 2): enables, IDA PMID:15277688; IEA; IBA
- KCS20 (3-ketoacyl-CoA synthase 20): enables, IDA PMID:15277688; IEA; IBA
- KCS5 (3-ketoacyl-CoA synthase 5): enables, IDA PMID:15277688; IEA; IBA
- KCS6 (3-ketoacyl-CoA synthase 6): enables, EXP PMID:10330468; IEA; IBA

Genes annotated directly: enables, IEA; IBA (18):
- KCS10 (3-ketoacyl-CoA synthase 10)
- AT3G06460 (GNS1/SUR4 membrane protein family)
- KCS19 (3-ketoacyl-CoA synthase 19)
- KCS13 (3-ketoacyl-CoA synthase 13)
- KCS12 (3-ketoacyl-CoA synthase 12)
- KCS7 (3-ketoacyl-CoA synthase 7)
- KCS3 (3-ketoacyl-CoA synthase 3)
- KCS14 (3-ketoacyl-CoA synthase 14)
- KCS15 (3-ketoacyl-CoA synthase 15)
- KCS8 (3-ketoacyl-CoA synthase 8)
- KCS16 (3-ketoacyl-CoA synthase 16)
- KCS9 (3-ketoacyl-CoA synthase 9)
- KCS4 (3-ketoacyl-CoA synthase 4)
- KCS11 (3-ketoacyl-CoA synthase 11)
- AT3G06470 (GNS1/SUR4 membrane protein family)
- KCS21 (3-ketoacyl-CoA synthase 21)
- AT1G75000 (GNS1/SUR4 membrane protein family)
- KCS17 (3-ketoacyl-CoA synthase 17)
